Organism: Danio rerio
Source: ZFIN single-gene phenotypes, by affected structure or process
Aspect: biological process

Genes whose perturbation gives this phenotype (78):
- alx1 (ALX homeobox 1): (decreased process quality) WT + MO1-alx1 ZDB-PUB-121019-16
- auts2a (activator of transcription and developmental regulator AUTS2 a): (decreased process quality) WT + MO4-auts2a ZDB-PUB-130131-8; (decreased process quality) WT + MO3-auts2a ZDB-PUB-130131-8
- bcl11ba (BCL11 transcription factor B a): (process quality) WT + MO1-bcl11ba ZDB-PUB-161215-12
- bcl9 (BCL9 transcription coactivator): (decreased process quality) bcl9<zh714/zh714> ZDB-PUB-181028-1
- bmp5 (bone morphogenetic protein 5): (decreased occurrence) TU + MO2-bmp5 ZDB-PUB-161030-13
- boc (BOC cell adhesion associated, oncogene regulated): (process quality) boc<ty54z/ty54z> ZDB-PUB-101201-47
- c1ql4l (complement component 1, q subcomponent-like 4 like): (disrupted) WT + MO1-c1ql4l ZDB-PUB-080610-2
- caspa (caspase a): (disrupted) WT + MO1-caspa ZDB-PUB-030117-3
- cnbpa (CCHC-type zinc finger, nucleic acid binding protein a): (process quality) WT + MO2-cnbpa ZDB-PUB-140826-5
- colec11 (collectin subfamily member 11): (process quality) WT + MO1-colec11 + MO2-colec11 ZDB-PUB-110131-7
- crip2 (cysteine rich protein 2): (disrupted) WT + MO1-crip2 ZDB-PUB-080306-16
- crispld2 (cysteine rich secretory protein LCCL domain containing 2): (decreased process quality) ba2Tg + MO3-crispld2 ZDB-PUB-150825-57
- cyp26b1 (cytochrome P450 family 26 subfamily B member 1): (decreased process quality) cyp26b1<b1024/b1024> ZDB-PUB-171212-10
- dcaf7 (ddb1 and cul4 associated factor 7): (process quality) WT + MO1-dcaf7 + MO2-dcaf7 ZDB-PUB-161124-5
- dhrs9 (dehydrogenase/reductase 9): (disrupted) WT + MO2-dhrs9 ZDB-PUB-050623-9; (disrupted) WT + MO1-dhrs9 ZDB-PUB-050623-9
- dlx4b (distal-less homeobox 4b): (disrupted) WT + MO2-dlx4b + MO3-dlx4b ZDB-PUB-150509-4
- dlx5a (distal-less homeobox 5a): (disrupted) AB + MO1-dlx5a ZDB-PUB-100625-26
- dnmt1 (DNA methyltransferase 1): (disrupted) WT + MO4-dnmt1 ZDB-PUB-091215-18
- edn1 (endothelin 1): (disrupted) edn1<tf216b/tf216b> ZDB-PUB-030304-17; (decreased process quality) edn1<tf216b/tf216b> ZDB-PUB-000824-27
- eftud2 (elongation factor Tu GTP binding domain containing 2): (decreased process quality) WT + TALEN2-eftud2 + TALEN3-eftud2 + TALEN4-eftud2 ZDB-PUB-191207-1
- foxd3 (forkhead box D3): (decreased process quality) foxd3<ct110aRGt/ct110aRGt> ZDB-PUB-121220-10
- foxe1 (forkhead box E1): (disrupted) WT + MO1-foxe1 ZDB-PUB-090616-16
- foxg1a (forkhead box G1a): (decreased process quality) foxg1a<sud24/sud24> ZDB-PUB-240222-6
- foxi1 (forkhead box i1): (disrupted) WT + MO2-foxi1 ZDB-PUB-030606-1; (disrupted) foxi1<em1/em1> ZDB-PUB-030606-1
- fryl (FRY like transcription coactivator): (disrupted) WT + MO1-fryl ZDB-PUB-151109-1
- fzd8a (frizzled class receptor 8a): (decreased process quality) WT + MO2-fzd8a ZDB-PUB-130213-8
- gle1 (GLE1 RNA export mediator): (process quality) gle1<hi4161aTg/hi4161aTg> ZDB-PUB-120227-8
- gnptab (N-acetylglucosamine-1-phosphate transferase subunits alpha and beta): (process quality) WT + MO1-gnptab ZDB-PUB-150926-4
- hmgcs1 (3-hydroxy-3-methylglutaryl-CoA synthase 1 (soluble)): (disrupted) hmgcs1<vu57/vu57> ZDB-PUB-170708-5; (disrupted) hmgcs1<vu57/vu57> ZDB-PUB-201120-145
- htt (huntingtin): (disrupted) AB + MO1-htt ZDB-PUB-090526-19
- ip6k2a (inositol hexakisphosphate kinase 2a): (disrupted) WT + MO3-ip6k2a ZDB-PUB-101101-11
- ipmkb (inositol polyphosphate multikinase b): (disrupted) WT + MO1-ipmkb ZDB-PUB-101101-11
- itga5 (integrin subunit alpha 5): (decreased process quality) itga5<b926/b926> ZDB-PUB-150327-6
- jag1a (jagged canonical Notch ligand 1a): (decreased process quality) WT + MO4-jag1a ZDB-PUB-121005-12
- jag1b (jagged canonical Notch ligand 1b): (decreased process quality) WT + MO3-jag1b ZDB-PUB-121005-12
- kat6a (lysine acetyltransferase 6A): (process quality) kat6a<b719/b719> (AB) ZDB-PUB-040510-4; (process quality) WT + MO1-kat6a + MO2-kat6a + MO3-kat6a ZDB-PUB-040510-4
- kdm6a (lysine demethylase 6A): (decreased process quality) AB/TL + MO3-kdm6a + MO4-kdm6a ZDB-PUB-150515-6
- kmt2d (lysine methyltransferase 2D): (decreased process quality) AB/TL + MO2-kmt2d + MO3-kmt2d ZDB-PUB-150515-6
- loxl3b (lysyl oxidase like 3b): (decreased process quality) WT + MO1-loxl3b ZDB-PUB-110124-1; (decreased process quality) WT + MO1-loxl3b + MO4-tp53 ZDB-PUB-110124-1; (decreased process quality) WT + MO2-loxl3b ZDB-PUB-110124-1
- lrp4 (low density lipoprotein receptor-related protein 4): (process quality) AB + MO1-lrp4 ZDB-PUB-181018-5
- lrp5 (low density lipoprotein receptor-related protein 5): (process quality) y1Tg + MO3-lrp5 + MO4-lrp5 ZDB-PUB-150630-2; (process quality) WT + CRISPR1-lrp5 + CRISPR2-lrp5 ZDB-PUB-150630-2
- mab21l2 (mab-21-like 2): (disrupted) mab21l2<mw702/mw702> ZDB-PUB-150227-5; (disrupted) mab21l2<mw701/mw701> ZDB-PUB-150227-5
- masp1 (MBL associated serine protease 1): (process quality) WT + MO1-masp1 + MO2-masp1 ZDB-PUB-110131-7
- mir27a (microRNA 27a): (decreased process quality) AB + MO2-mir27a ZDB-PUB-170621-12
- mkxa (mohawk homeobox a): (process quality) WT + MO1-mkxa + MO4-tp53 ZDB-PUB-091221-25; (process quality) WT + MO2-mkxa ZDB-PUB-091221-25
- msx1a (muscle segment homeobox 1a): (disrupted) AB + MO1-msx1a ZDB-PUB-060501-3
- msx1b (muscle segment homeobox 1b): (disrupted) AB + MO4-msx1b ZDB-PUB-060501-3
- msx3 (muscle segment homeobox 3): (disrupted) AB + MO1-msx3 ZDB-PUB-060501-3
- nkx3-2 (NK3 homeobox 2): (disrupted) WT + MO1-nkx3-2 ZDB-PUB-030304-17; (process quality) WT + MO1-nkx3-2 ZDB-PUB-040510-4
- ntn1a (netrin 1a): (process quality) ntn1a<zf3231/zf3231> ZDB-PUB-191130-12
- pcgf1 (polycomb group ring finger 1): (delayed) pcgf1<ul1/ul1> (TU) ZDB-PUB-160722-2
- pdgfra (platelet-derived growth factor receptor, alpha polypeptide): (process quality) pdgfra<b1059/+>; pdgfra<sk16/+> ZDB-PUB-170119-4; (process quality) pdgfra<sk16/sk16> ZDB-PUB-170119-4
- phf8 (PHD finger protein 8): (disrupted) WT + MO1-phf8 ZDB-PUB-100719-42
- pkd1a (polycystic kidney disease 1a): (process quality) WT + MO1-pkd1a ZDB-PUB-100330-18
- pknox1.2 (pbx/knotted 1 homeobox 1.2): (process quality) WT + MO1-pknox1.2 ZDB-PUB-100504-7
- plcb3 (phospholipase C, beta 3 (phosphatidylinositol-specific)): (disrupted) plcb3<th210/th210> (AB) ZDB-PUB-070210-22
- polr1a (RNA polymerase I subunit A): (disrupted) polr1a<hi3639Tg/hi3639Tg> ZDB-PUB-150429-13
- prdm1a (PR domain containing 1a, with ZNF domain): (decreased process quality) prdm1a<m805/m805> ZDB-PUB-150327-6
- rbms3 (RNA binding motif, single stranded interacting protein): (decreased process quality) ba4Tg + MO1-rbms3 ZDB-PUB-121102-28; (decreased process quality) ba4Tg + MO1-rbms3 + MO4-tp53 ZDB-PUB-121102-28; (decreased process quality) AB + MO1-rbms3 ZDB-PUB-121102-28
- rnf2 (ring finger protein 2): (decreased process quality) rnf2<ibl30/ibl30> ZDB-PUB-130927-13; (decreased process quality) rnf2<ibl31/ibl31> ZDB-PUB-130927-13
- sec24d (SEC24 homolog D, COPII coat complex component): (process quality) sec24d<m606/m606> (AB) ZDB-PUB-100511-10; (process quality) AB + MO1-sec24d ZDB-PUB-100511-10
- selenoh (selenoprotein H): (process quality) selenoh<hi2737Tg/hi2737Tg> ZDB-PUB-160903-3
- smad5 (SMAD family member 5): (disrupted) smad5<b1100/b1100> ZDB-PUB-160429-8
- smchd1 (structural maintenance of chromosomes flexible hinge domain containing 1): (decreased process quality) zf195Tg + CRISPR1-smchd1 (AB) ZDB-PUB-170110-3; (decreased process quality) zf195Tg + MO1-smchd1 (AB) ZDB-PUB-170110-3; (decreased process quality) zf195Tg + MO2-smchd1 (AB) ZDB-PUB-170110-3
- sox32 (SRY-box transcription factor 32): (disrupted) sox32<ta56/ta56> ZDB-PUB-160429-8
- sox9a (SRY-box transcription factor 9a): (decreased occurrence) sox9a<hi1134Tg/hi1134Tg> ZDB-PUB-150926-4
- tfap2a (transcription factor AP-2 alpha): (decreased process quality) TU + MO4-tfap2a ZDB-PUB-190605-5; (decreased process quality) tfap2a<nt30/nt30> ZDB-PUB-190605-5
- thap11 (THAP domain containing 11): (disrupted) WT + MO1-thap11 ZDB-PUB-170428-1
- tinagl1 (tubulointerstitial nephritis antigen-like 1): (disrupted) TU + MO2-tinagl1 + MO3-tinagl1 ZDB-PUB-160601-3; (disrupted) TU + MO3-tinagl1 ZDB-PUB-160601-3; (disrupted) TU + MO2-tinagl1 ZDB-PUB-160601-3
- tmem165 (transmembrane protein 165): (disrupted) WT + MO2-tmem165 ZDB-PUB-150123-8
- wdr43 (WD repeat domain 43): (decreased process quality) wdr43<tft001/tft001> ZDB-PUB-140410-25; (decreased process quality) wdr43<tft001/tft001>; y1Tg ZDB-PUB-140410-25
- wls (Wnt ligand secretion mediator): (decreased process quality) AB + MO1-wls ZDB-PUB-150503-1
- wnt11 (wingless-type MMTV integration site family, member 11): (decreased process quality) wnt11<fh224/fh224> ZDB-PUB-130213-8
- wnt3a (wingless-type MMTV integration site family, member 3A): (disrupted) TU + MO1-wnt3a ZDB-PUB-160601-3; (disrupted) WT + MO1-wnt3a ZDB-PUB-080306-16
- wnt4 (wingless-type MMTV integration site family, member 4): (decreased process quality) wnt4<fh295/fh295> ZDB-PUB-130213-8
- wnt5b (wingless-type MMTV integration site family, member 5b): (decreased process quality) wnt5b<ti265/ti265> ZDB-PUB-150503-1
- zic2a (zic family member 2 (odd-paired homolog, Drosophila), a): (decreased process quality) WT + MO3-zic2a ZDB-PUB-130610-54
- zic2b (zic family member 2 (odd-paired homolog, Drosophila) b): (decreased process quality) WT + MO2-zic2b ZDB-PUB-130610-54

Phenotype: embryonic viscerocranium morphogenesis
The process in which the anatomical structures of the viscerocranium are generated and organized during the embryonic phase. The viscerocranium is the part of the skull comprising the facial bones.
Identifier: GO:0048703
Synonyms: embryonic pharyngeal skeleton morphogenesis
Parent terms: is a embryonic morphogenesis; part of embryonic cranial skeleton morphogenesis
